glutamate catabolic process (GO:0006538)
Drosophila melanogaster, FlyEnrichr library GO Biological Process GeneRIF

Set type: genes linked to the term through PubMed papers that mention both

Genes (13):
Akh, Gclc, Gr64f, ICA69, Ir25a, Ir68a, Ir76b, Ir93a, mir-bft, Rab2, Ubqn, Usp5, wfs1
